Organism: Homo sapiens
Source: Alliance of Genome Resources disease annotations
Evidence codes: IAGP association of genotype and phenotype

Associated genes (1):
- CIC (capicua transcriptional repressor): implicated, IAGP

Disease: autosomal dominant intellectual developmental disorder 45
An autosomal dominant intellectual developmental disorder that has material basis in heterozygous mutation in the CIC gene on chromosome 19q13.
Identifier: DOID:0080236
Synonyms: autosomal dominant mental retardation 45; CIC-RELATED CONDITION; INTELLECTUAL DISABILITY, AUTOSOMAL DOMINANT 45; MRD45
Parent terms: is a autosomal dominant intellectual developmental disorder
